Organism: Homo sapiens
Source: miEAA, NPInter mature

microRNAs (9):
hsa-miR-34c-3p, hsa-miR-30a-3p, hsa-miR-30d-3p, hsa-miR-3155a, hsa-miR-1231, hsa-miR-449b-3p, hsa-miR-30e-3p, hsa-miR-34a-3p, hsa-miR-449a

microRNA set: ZSWIM5
